Organism: Xenopus laevis
Source: Alliance of Genome Resources disease annotations
Evidence codes: IEA electronic annotation

Associated genes (2):
- prkag2.L (protein kinase, AMP-activated, gamma 2 non-catalytic subunit L homeolog): implicated via orthology, IEA based on PRKAG2 (Hsa)
- prkag2.S (protein kinase, AMP-activated, gamma 2 non-catalytic subunit S homeolog): implicated via orthology, IEA based on PRKAG2 (Hsa)

Disease: lethal congenital glycogen storage disease of heart
A glycogen storage disease characterized by glycogenosis confined to the heart, hypoglycemia and cyanosis, and has material basis in autosomal dominant inheritance of heterozygous mutation in the gene encoding the noncatalytic gamma-2 subunit of AMP-activated protein kinase (PRKAG2) on chromosome 7q36.
Identifier: DOID:0090101
Synonyms: fatal congenital hypertrophic cardiomyopathy due to glycogenosis; fatal congenital hypertrophic cardiomyopathy due to GSD; fatal congenital nonlysosomal cardiac glycogenosis; glycogen storage disease of heart; phosphorylase kinase deficiency of heart
Parent terms: is a physical disorder; is a heart disease; is a glycogen storage disease
